chemical compound accumulation: decreased (pyruvic acid)
Saccharomyces cerevisiae S288C, Saccharomyces Genome Database phenotype annotations

Parent terms: is a chemical compound accumulation: decreased

Genes whose perturbation gives this phenotype (2):
- CCP1 (cytochrome-c peroxidase): overexpression, classical genetics, Pyruvic acid concentration in sake PMID:33597082
- PCK1 (phosphoenolpyruvate carboxykinase PCK1): overexpression, classical genetics PMID:32104690
